MYT1 (myelin transcription factor 1)
Homo sapiens, ChEA3 tissue library, cervix

Content: genes co-expressed with the factor in samples of this tissue

Co-expressed genes (300):
TMPRSS6, RP11-240B13.2, DMRTC1, DMRTC1B, FOXO3B, PPP2R2C, CLDN6, RP11-62J1.3, RP11-524C21.1, MINDY4, DADB-127H9.10, DDI2, COX7A2P1, PIP5K1A, PHC1P1, EIF4HP1, FAR2P4, GTF2IP9, RP11-692E14.1, RP11-667M19.5, FABP5P15, RP4-581O6.1, RP11-927P21.12, AC013286.1, RP11-478C1.8,
H3P26, MYL6P2, GTF3AP1, AC131056.6, MIPEPP1, ZSCAN5DP, RP11-927P21.6, RP11-460B17.1, PRPS1P2, ATP5MFP6, COX6CP10, RP11-356O22.4, MTND4LP9, ANP32CP, GABRB2, MED1, AC016909.2, HSFX2, NUTM2HP, DUX4, ATP6V0CP2, RP3-407E4.3, PHB1P2, AURKC, MYBPH,
RP11-109M19.4, RP4-612C19.2, PHF5AP1, AIG1P1, RP3-406A7.5, RP11-624D20.1, RP11-95J11.1, AC083862.6, AC013410.1, RAC1P7, AC013410.2, RP11-382D8.3, RP11-57B24.2, AC007312.3, ZCCHC2, TPM3P1, SNRPGP3, B4GALNT1, RLIMP2, RP11-764I5.1, BANF1P1, RP3-348I23.3, RP13-685P2.7, DPRXP3, RP11-302M6.4,
ALG3P1, COX6B1P5, AC005351.1, RPS2P41, AC010975.2, CYCSP11, SEPTIN7P1, RP11-81B10.2, BX072566.1, RP4-592A1.2, MYOCD, CTC-830E23.1, POTED, TRAJ30, IGKV1OR2-108, KRT8P4, SPRING1, RPEL1, CTC-493P15.2, TBCAP2, RANP9, SERBP1P4, MRPL35P1, SPDYE21, RP11-241J12.1,
SCAMP5, CTD-2339M3.1, GGT8P, ATP5MC1P6, AC006987.4, NBPF2P, MTCO3P2, GATA1, RP11-797H7.1, AC010132.11, LDHAL6FP, CBX3P5, TTC23L, C1orf146, ANGPTL8, MORF4L1P1, NACAD, MARK3P3, HOXB9, RP11-46A10.6, ZNF29P, RP11-95I19.2, RP11-9M16.3, RP11-101O6.2, MTATP6P24,
RP4-758J24.4, TMEM72, RHBDL3, WFDC12, RP11-512F24.1, RPS20P33, AC079741.2, RP11-572M11.2, ANO7, RP11-410C4.2, UBE2CP1, RAP1AP, H2AZP4, ZNF664, MARK2P9, RP11-504G3.4, AC023271.1, SNX18P7, COX5BP2, RP11-457I16.4, RPS3P2, GID4, UBQLN1, MROH5, OR52J1P,
RP5-1073F15.1, OCLM, YPEL5P2, MAP2K4P1, UBE2E1, H1-1, ST8SIA3, RCVRN, COLEC10, OR5BH1P, TEX38, COX7CP1, RP11-328C8.2, NUTM1, TBX20, RPL12P44, AP000351.4, EIF4BP5, MFSD1P1, AADACL3, CHCHD4P3, RP11-63A23.2, AC005033.6, RP11-167P22.4, PTPN5,
KIF25, AC114812.9, CTD-2017C7.3, COQ10BP2, RP11-731C17.1, OR6W1P, PBX2, AVPR2, SELENOV, RP11-11N6.1, CAB39P1, DAMA-236L13.20, HDAC1P2, RP11-629O1.3, RP11-8L18.2, CTD-2228K2.2, RP11-248E9.4, FOSL1P1, BAGE5, RP11-548K12.12, FCF1P7, LRRC38, OR7E155P, COX6CP13, BTF3L4P1,
RP4-814D15.1, RP3-497J21.1, RP11-831F12.3, SYCP2L, TNPO3, TCF20, AC005488.11, RP11-641C17.1, SH3GL1P1, RP11-12J10.3, TNMD, RP11-266L9.6, CHODL, RP11-692M12.5, AC010878.3, AL121578.7, RP4-581F12.1, RPS15AP10, PEG10, DNAI2, RP11-309L24.6, PLET1, KCNIP3, FBXW4P1, RP11-662B19.1,
POGZ, RP11-214K3.5, AMMECR1LP1, RP11-438J1.1, RP11-427P5.3, SORCS1, OR7E117P, PTPRT, CTD-3088G3.4, RP11-174O3.3, RP11-1281K21.9, RP11-12A20.11, RP11-82K18.2, NLRP6, ATP1B1P1, VSTM2B, SYT2, CHIAP2, PRRT2, RCC2, INSRR, SHMT1P1, AC024937.4, CTD-2146O16.1, DEFB132,
PDE1C, KRT17P7, HIPK2, HNRNPH1P1, RP3-466I7.1, PPIAP30, BNIP3P42, CTB-2L9.1, NOP9, RPS14P4, NANOGP5, OCM, AC007256.5, RP11-20I20.1, ARL5AP2, CACNA2D4, SLC13A4, NF1P10, CTC-432M15.3, CBLN3, RP11-556O9.3, RP11-325E14.5, ARK2C, RP11-206F17.2, CCDC63,
PHB1P21, LL0XNC01-131B10.2, HSPE1P2, DRP2, RP11-268I9.1, DYRK1A, RP3-425C14.6, RP11-1060J15.3, FSTL4, HIGD1AP16, LLNLR-285B5.1, RP11-95P9.1, RP11-726G23.12, DRC11, DHX33, IKZF4, RPL7P26, RBMS1P1, CTD-2012J19.1, CDY7P, RP11-131M6.3, RP11-733D4.2, IGF2BP3, RP11-91P24.3, RP13-225O21.5
